Disease: Malignant neoplasm of endometrium
Species: Homo sapiens
Database: DisGeNET, all sources
UMLS: C0007103
Class: Neoplastic Process

Score 0.3 or more (19):
PTEN, CTNNB1, EGFR, FGFR2, MSH6, MLH1, MSH2, PMS2, POLE, FBXW7, SPOP, PIK3R2, ATR, MAX, PMS1, CUX1, RAD21, TP53, AXIN1

Score 0.1 to 0.3 (35):
- CDKN2A (cyclin dependent kinase inhibitor 2A)
- STK11 (serine/threonine kinase 11)
- ERRFI1 (ERBB receptor feedback inhibitor 1)
- CDKN2B (cyclin dependent kinase inhibitor 2B)
- AKT1 (AKT serine/threonine kinase 1)
- AR (androgen receptor)
- CCND1 (cyclin D1)
- BCL2 (BCL2 apoptosis regulator)
- BRCA1 (BRCA1 DNA repair associated)
- CD44 (CD44 molecule (IN blood group))
- CYP1A1 (cytochrome P450 family 1 subfamily A member 1)
- CYP1B1 (cytochrome P450 family 1 subfamily B member 1)
- CYP17A1 (cytochrome P450 family 17 subfamily A member 1)
- CYP19A1 (cytochrome P450 family 19 subfamily A member 1)
- ERBB2 (erb-b2 receptor tyrosine kinase 2)
- ESR1 (estrogen receptor 1)
- ESR2 (estrogen receptor 2)
- GPER1 (G protein-coupled estrogen receptor 1)
- IGF1 (insulin like growth factor 1)
- KRAS (KRas proto-oncogene, GTPase)
- L1CAM (L1 cell adhesion molecule)
- MDM2 (MDM2 proto-oncogene)
- MMP2 (matrix metallopeptidase 2)
- MMP9 (matrix metallopeptidase 9)
- MRC1 (mannose receptor C-type 1)
- PGR (progesterone receptor)
- PIK3CA (phosphatidylinositol-4,5-bisphosphate 3-kinase catalytic subunit alpha)
- PIK3CB (phosphatidylinositol-4,5-bisphosphate 3-kinase catalytic subunit beta)
- PIK3CD (phosphatidylinositol-4,5-bisphosphate 3-kinase catalytic subunit delta)
- PIK3CG (phosphatidylinositol-4,5-bisphosphate 3-kinase catalytic subunit gamma)
- PTGS2 (prostaglandin-endoperoxide synthase 2)
- VEGFA (vascular endothelial growth factor A)
- NDC80 (NDC80 kinetochore complex component)
- CD274 (CD274 molecule)
- MUC16 (mucin 16, cell surface associated)

Score below 0.1, mostly text-mined (1181):
HIF1A, IL6, MT-CO2, TGFB1, ARID1A, PROM1, ADIPOQ, BRAF, BRCA2, COMT, FOXO1, MTOR, GNRH1, LEP, STAT3, SMUG1, MTCO2P12, EZH2, MAPK3, MIR205, ATM, CCK, CDH1, CDKN1B, EGF,
STMN1, PAX2, PIK3R1, SHBG, SREBF1, TWIST1, CDC42SE2, MIR200C, AHR, AMH, EPHB2, ESRRA, ETV5, HSPA5, IL1B, EPCAM, PAEP, POLD1, SOX4, SPP1, HNF1B, TGFA, CASC2, AGTR1, APC,
CDK4, DNMT3B, FGF2, FOS, GHRH, FOXA2, HSD17B1, HSD17B2, IGF1R, CYP4F3, MGMT, MMP14, NFE2L2, OGG1, SERPINE1, PLG, PPP2R1A, PTPA, MAP2K7, PRL, CCL2, CXCL12, SULT1E1, TERT, CTCF,
RASSF1, SOX17, ADIPOR2, TET1, PPP1R2C, MIR129-2, MIR145, MIR152, MIR34A, MIR424, MIR449A, ACTB, PARP1, AGT, AKT2, ANGPT2, BAX, BMI1, CSF2, CTSD, CYP11A1, DCC, EIF4EBP1, ENG, ERCC2,
FASN, GABPA, GPI, HDGF, HGF, FOXA1, HOXA10, IFNB1, IGFBP1, IL1A, JAK1, LCN2, SMAD2, KITLG, MTHFR, MUTYH, NEU1, NPM1, PDCD1, ABCB1, MAPK1, HTRA1, RBL2, RPL36A, SKP2,
SLC2A1, STAR, SULT1A1, ZEB1, VIM, WNT10B, XRCC1, CXCR4, NEURL1, LPAR2, WFDC2, CHEK2, TBC1D9, DICER1, SIRT1, PDCD4, ADIPOR1, HSD17B7, LSR, WWOX, UGT1A1, CHFR, ACKR3, AKR1B10, FTO,
BHLHE41, HTRA3, AZIN2, NEAT1, GADL1, MIR130B, MIR200A, MIR200B, MIR21, MIR302A, HOTAIR, H3P10, ADM, ADRA1A, ADRA2B, ALCAM, ANXA2, APEX1, BIRC5, BRS3, KLF9, VPS51, CALR, CASP3, CASP8,
CASR, CDH13, CDKN1A, CHD4, CHEK1, CHI3L1, CKS1B, COL11A2, COX8A, CRP, CSF1, CSF1R, CSF3, VCAN, CYP3A4, ACE, AKR1C1, DHCR24, NQO1, DUSP1, DUSP6, TYMP, LPAR1, EDNRA, EEC1,
EGR1, EIF4E, ELAVL2, ELF3, EMP2, EMX2, ERCC1, ESRRG, FGF3, FGR, FHIT, VEGFD, FLT4, FOLR1, GLO1, GLP1R, GNRHR, GPR42, NR3C1, GSTM1, GSTP1, GSTT1, H2AX, HGFAC, HMMR,
HNF4A, HES1, HSP90AA1, IGF2, IGFBP3, IGFBP7, CCN1, CXCL8, IL13, IL17A, INSR, CD82, KDR, KISS1, KRT19, LEPR, MCL1, MDM4, MET, MMP11, MRE11, ABCC1, MSH3, MSMB, NBN,
NOTCH1, PAK1, PCNA, SERPINF1, PGK1, PLAT, PLAU, POU5F1, PRKAA1, PRKCA, PSMD10, RAD51, RAF1, RB1, TRIM27, BRD2, S100A4, S100A6, CCL18, SEMA3F, SIX1, SLN, SNCG, SOAT1, SRC,
SSTR4, ST14, TAFAZZIN, HNF1A, TGFBR1, TGFBR2, TIMP2, TNF, SUMO1, UCN, VEGFB, EZR, XPA, XPC, XRCC3, SLC7A5, TAM, TNFRSF11A, NRP2, SOCS2, NR1I2, SQSTM1, MBD2, MTA1, HAND2,
THEMIS2, KLK4, KEAP1, SCO2, SRA1, RAD50, ABCC4, PAK4, NDRG1, NCOA2, CIB1, AGR2, KHDRBS1, CXCR6, PRDX3, PTP4A3, ZHX2, DKK1, MAPK8IP2, PLA2G15, HTRA2, SETD2, EFEMP2, FOXP3, TMED7,
LEF1, PPME1, SIRT7, EGLN1, ACSS2, RETN, INTS2, TRIB3, PTGES2, KISS1R, ACCS, WNT3A, YTHDC1, MTDH, CKS1BP7, MUC20, TICAM2, MIR143, MIR183, MIR29C, MIR30C1, MIR30C2, MIR31, MIR148B, MIR361,
MIR410, MIR490, POU5F1P3, POU5F1P4, MIR543, MIR1271, TMED7-TICAM2, SERPINA3, ABO, ACTN4, ADARB1, ADD2, ADH7, ADSL, AGER, ALDH1A1, AKR1B1, ALOX5, AMELX, AMHR2, BIRC3, APOE, APRT, AQP1, AQP2,
AREG, ARR3, ARRB1, ARRB2, STS, ASCL2, ASS1, ZFHX3, ATF4, AXL, BAAT, BAD, BAG1, BBS2, BDNF, BGN, BLM, BST2, KLF5, BTG1, BUB1B, C1QBP, DDR1, CALB1, CALCR,
CALM1, CALM2, CALM3, CAPG, CASP1, CASP5, CASP7, CAV1, RUNX1, RUNX3, SERPINA6, KRIT1, CCNA2, CCNB1, CCNE1, ENTPD1, CD40, CD47, CD68, CDK1, CDC20, CDC25A, CDC25C, CDK6, CDK8,
CDO1, CDX2, CFL1, CGA, CGB3, CIRBP, CLU, CNR1, CLDN4, CLDN3, CLDN7, CREBBP, CRHR2, CSE1L, CSPG4, CTBP2, CCN2, CTLA4, CTNND1, CTSB, CTSL, CTSV, CXADR, CYLD, CYP1A2,
CYP2E1, CYP24A1, DAB1, DAB2, DACH1, CD55, DAG1, DGKA, DAPK1, DCN, DDT, DDX3X, DDX5, DECR1, DLX4, DNMT1, DNMT3A, DRD2, ATN1, HBEGF, EDN1, EDNRB, EEC2, EPHA2, EIF4G1,
EIF5, EMP3, ENO1, EP300, ERBB4, ERCC4, ERCC5, ESRRB, F2R, F2RL2, F10, FANCD2, FECH, FGF1, FGF4, FGF7, FGF13, FOXC1, FOXM1, FLI1, FLII, FLNA, FLT1, FOLR2, FOSB,
G6PC1, GALR1, GATA4, MSTN, GHRHR, GHSR, GJA1, GJB1, GLI1, SFN, UTS2R, CXCL1, CXCL2, GRP, PDIA3, GSK3B, GTF2H1, HCRT, HDAC2, HIVEP1, HLA-G, HMGB1, NR4A1, RBMXP1, HOXA9,
HOXB3, HOXB9, HP, HPGD, HPN, HPR, HRAS, PRMT1, HSD3B1, HSD3B2, HSD17B4, HSF1, HSPA4, HTC2, HTR1B, IDH1, IFI27, IFNG, IGFBP2, IGFBP6, IL1RN, IL4, IL5, IL6R, IL6ST,
IL11, IL11RA, IL18, IDO1, ITGAX, EIF6, JUN, JUNB, JUND, KCNE1, KCNH2, KCNMA1, KCNN4, KIF5B, KIT, KLRC3, KRT5, KRT17, RPSA, LDHA, LGALS1, LGALS3, LGALS3BP, LGALS7, LIF,
LLGL1, LMNA, LPA, LPL, LRP6, LTA, SMAD4, SMAD7, MAL, MBL2, MC4R, MDH2, MDK, MECP2, MAP3K1, MFAP1, SCGB2A1, AFDN, MMP1, MMP3, MMP7, MMP12, MPO, MSN, MST1,
MT1E, MT2A, MTAP, MTNR1B, MUC1, MUC4, MYBL2, NEDD4, NELL1, NELL2, NF2, NFKB1, NFYA, NHS, NID1, GNE, NME1, NOTCH2, NOTCH3, NOTCH4, CCN3, NPY5R, NT5E, ROR1, ROR2,
NTSR1, NUCB2, NUP98, ODC1, OSM, P2RY2, PCSK6, PAWR, PDE7A, PDGFRB, PER1, PGAM2, PGC, PHB1, PKM, PLA2G1B, PLOD2, PLXNA1, PMS2P2, PNN, PON1, POU4F3, PPARD, PPARG, PPIA,
PRG2, PRKAA2, PRKAB1, PRKAR1A, PKN1, PRKDC, MAPK8, EIF2AK2, PRLR, PSMD4, PSMD9, PTCH1, PTGER4, PTPN6, PTPN7, PTPRD, PTPRN, PVT1, RAC1, RAP1GAP, RARA, RARB, RBP1, RELA, REN,
RIT1, RNASE1, RORA, RPE65, RPL10, RPL11, RPL17, RPL22, S100A8, SATB1, SCD, CCL3, CXCL11, SDC1, MAP2K4, TRA2B, SGK1, SLC2A4, SLC5A5, SLC6A8, SLC9A1, SLC12A4, SLIT3, SNAI2, SMARCB1,
SNAI1, SNCA, SNRNP70, SOX2, SOX3, SOX9, SOX11, SP1, SPAM1, SPARC, SPG7, SPINT1, SPP2, SRD5A2, SRY, SSRP1, SST, STC1, AURKA, SYT1, TAC1, TACR1, TBX5, TCF4, TCF7L2,
TRBV20OR9-2, TRD, TEAD1, TEK, TERC, TERF2, TFAP2B, TFAP2C, NR2F1, TGFB2, LEFTY2, TGFBR3, TGM2, THBS1, THBS2, TIMP1, NKX2-1, TNXB, TOP2B, TP73, CRISP2, TTF1, TTPA, TXN, TYMS,
UBE2N, UCHL1, SCGB1A1, UGT2B7, UGT2B17, COL14A1, NR1H2, UVRAG, VDR, VEGFC, TRPV1, NSD2, WNT1, WNT5A, YWHAZ, ZFPL1, MZF1, ZNF154, ZNF177, PRDM2, PAX8, SEMA3B, DDX39B, BRD3, HMGA2,
GPR68, SLC14A2, NRIP1, RBM10, H4C9, AXIN2, FZD6, H4C1, H4C4, H4C6, H4C12, H4C11, H4C3, H4C8, H4C2, H4C5, H4C13, H4C14, HYAL3, NR0B2, CUL3, GEMIN2, BHLHE40, TNFSF11, STC2,
TP63, HSD17B6, AKR1C3, NCOA1, IRS2, EIF3C, EIF3H, URI1, TNFSF12, TNFSF10, IQGAP1, NRP1, ARHGEF7, SGPL1, MBD4, HSPB3, NOL3, F2RL3, SEMA5A, CLDN1, ARHGEF1, EBAG9, COX7A2L, SCAF11, IL32,
PIWIL1, KLF4, CD163, NHERF2, SLIT2, LPXN, NTN1, HOMER2, CHST3, ADAMTS1, GDF15, BAG3, TRAF4, MDC1, KDM4A, GREB1, HERPUD1, HDAC9, SPOCK2, SPATA2, ZEB2, GAB2, MAGI2, HS3ST2, NR1I3,
SH2B3, ABCF2, NR1H3, EDIL3, LRPPRC, ADGRG2, ATP6AP2, TNK2, TSHZ1, PSME3, TRIM13, FLOT1, MSLN, LILRB2, DLEU1, TRIM22, YAP1, SPON1, HOXB13, ZNRD2, AGPAT2, OLFM4, DPYSL4, TXNIP, SPINT2,
CGRRF1, DCTN6, DLL3, CHL1, KDM5B, HPSE, PGRMC1, PPARGC1A, STIP1, CKAP4, PIM2, UBE2C, TOPBP1, FSTL1, SLC2A6, PTENP1, KLF12, MGLL, DLGAP4, MMRN1, SIRT2, TPX2, KDM1A, KDM4B, SETD1B,
KDM6B, SATB2, NEDD4L, SIRT5, SIRT4, SIRT3, TRAM1, BRD4, HAAO, SUZ12, NUP62, TMEFF2, CADM1, TNFAIP8, KLK5, PRDX5, PART1, POT1, GORASP2, TES, PTPN18, NUPR1, LATS2, RNU1-1, STEAP1,
FOXD3, MLH3, LAT, PELP1, DKK3, SESN1, RBMX, BHLHE22, RPS6KA6, UBE2S, SGSM3, TRDJ1, TRDD3, TRDC, MRPS18B, NTMT1, MACROD1, ATAD2, C1GALT1C1, DROSHA, NOP53, ERVW-1, POLR1H, NOX4, ASCC1,
ABHD5, JPT1, EGFL7, DCTN4, COPZ2, TNFRSF12A, CHST15, ZMYND10, SIRT6, SUFU, SPA17, TLR9, SOX18, KRT20, TRIM44, TET2, PAQR5, BCOR, CASZ1, TUG1, ANO1, PIWIL2, HJURP, MEG3, ZNF331,
MAML3, SOX6, ENOSF1, OTUB1, THUMPD1, CACNA2D3, ST6GALNAC1, USE1, PBK, SUSD2, GKN1, PARD3, MMP26, CELF4, CHPT1, SLC12A9, CTNNBIP1, ANO2, SALL4, DOLPP1, ELAPOR1, IGSF9, SEMA6A, CIP2A, METTL14,
SCUBE2, KMT2C, IL21, RXFP1, LGR6, GAS5, SMOC2, VSIR, CPEB1, GORASP1, DEPTOR, MARCHF7, MARCKSL1, WNK1, GATM, UBE2Z, GGCT, DHRS11, FSD1, CDC73, SLC52A2, FAT4, CCDC7, CAMKMT, NANOG,
DHDDS, ERMP1, WLS, ASRGL1, FER1L4, PDGFD, WNT10A, TNKS2, PDCD1LG2, POLR1HASP, ARHGAP24, SOX7, FSD1L, KAT8, MINDY4, PROK1, JPH4, SPZ1, CCDC54, ATAD1, RITA1, MIR22HG, PAQR8, SLC22A16, TSPYL5,
FHDC1, KNSTRN, STARD13, DPH7, DNER, CGB5, CGB8, CAVIN3, NLRP3, MARCHF3, CTHRC1, LRG1, PRAP1, H4C16, CEP20, CTCFL, DYNLL2, SIRPA, E2F7, PWAR1, PLB1, GPBAR1, SGO1, DAB2IP, USP51,
PAQR7, TMPRSS6, DDX53, BICDL3P, NLRP7, TET3, PRSS55, MARCHF8, JAZF1, SACK1B, RICTOR, NIFK-AS1, RNF144B, LYPD5, ZC3H12D, HSD17B13, PWAR4, OGFRP1, MIRLET7C, MIR106A, MIR106B, MIR10B, MIR124-2, MIR126, MIR134,
MIR137, MIR139, MIR141, MIR142, MIR146A, MIR148A, MIR155, MIR15A, MIR17, MIR195, MIR203A, MIR204, MIR214, MIR215, MIR22, MIR221, MIR23A, MIR27A, MIR27B, MIR299, MIR29B1, MIR29B2, MIR34B, MIR34C, MIR98,
TNFSF12-TNFSF13, ZYG11A, NR2F1-AS1, MIR135B, MIR326, MIR367, MIR373, MIR423, MIR429, H4C15, MIR20B, MIR409, MIR494, MIR495, MIR503, MIR505, HYCC1, UCA1, CXADRP1, PRB2, LGALS7B, MIR449B, MIR652, MIR663A, CCR2,
PMS2P6, POU5F1P5, CDKN2B-AS1, VTRNA2-1, MIR873, MIR301B, MIR944, MIR190B, MIR887, SLC2A3P1, CD24, KLLN, MIR1247, MIR1202, MIR663B, MIR761, HOTTIP, MIR3200, LASP1NB, LINC00958, LINC01016, RPL17-C18orf32, COMMD3-BMI1, HEIH, FALEC,
LINC-ROR, BLACAT1, CHL1-AS1, LINP1, H3P23, H3P40
